# mitochondrial protein catabolic process

Organism: Drosophila melanogaster
Source: Gene Ontology annotations
Aspect: biological process
Evidence codes: IEA electronic annotation; ISS sequence or structural similarity

The chemical reactions and pathways resulting in the breakdown of a mitochondrial protein. This process is necessary to maintain the healthy state of mitochondria and is thought to occur via the induction of an intramitochondrial lysosome-like organelle that acts to eliminate the damaged oxidised mitochondrial proteins without destroying the mitochondrial structure.

Genes annotated directly (3):
- CG11498 (uncharacterized protein): involved in, IEA
- CG8520 (uncharacterized protein): involved in, ISS
- YME1L (YME1 like ATPase): involved in, ISS

Identifier: GO:0035694
Synonyms: catabolism of mitochondrial protein; degradation of damaged mitochondrial protein
Parent terms: is a protein catabolic process; part of mitochondrion organization
